Organism: Mus musculus
Source: Mouse Genome Informatics, Mammalian Phenotype annotations of single-gene genotypes

Genes whose perturbation gives this phenotype (5):
- Eda (ectodysplasin-A): Eda<Ta-J>/Y; Eda<Ta-J>/Eda<+>
- Egfr (epidermal growth factor receptor): Egfr<wa2>/Egfr<wa2> PMID:5142632
- Foxe1 (forkhead box E1): Foxe1<tm1Rdl>/Foxe1<tm1Rdl> PMID:15367491
- Tgfa (transforming growth factor alpha): Tgfa<tm1Ard>/Tgfa<tm1Ard> PMID:8477444; Tgfa<wa1>/Tgfa<wa1>
- Tgm3 (transglutaminase 3, E polypeptide): Tgm3<tm1Sjo>/Tgm3<tm1Sjo> PMID:22496784

Further genes annotated to more specific terms (3):
Ets2 Krt25 Tmem79

Phenotype: increased curvature of hairs
greater bending arch of the distinct C- or S- shaped curvature of the hairs
Identifier: MP:0000396
Parent terms: is a abnormal hair shaft morphology
Child terms with annotated genes: increased curvature of guard hairs (3); increased curvature of awl hairs (1); increased curvature of zigzag hairs (2); increased curvature of auchene hairs (1)
